Organism: Homo sapiens
Source: DISEASES (Jensen lab), knowledge channel; confidence from 1 to 5

Genes annotated directly (3):
- SAA1 (serum amyloid A1): confidence 4, AmyCo
- SAA2 (serum amyloid A2): confidence 4, AmyCo
- TTR (transthyretin): confidence 3, AmyCo

Genes annotated directly: confidence 5, MedlinePlus (28):
- PTPN2 (protein tyrosine phosphatase non-receptor type 2)
- PTPN22 (protein tyrosine phosphatase non-receptor type 22)
- CD247 (CD247 molecule)
- SLC11A1 (solute carrier family 11 member 1)
- FAS (Fas cell surface death receptor)
- IL6 (interleukin 6)
- HLA-G (major histocompatibility complex, class I, G)
- TNFAIP3 (TNF alpha induced protein 3)
- HLA-DRB1 (major histocompatibility complex, class II, DR beta 1)
- HLA-DQB1 (major histocompatibility complex, class II, DQ beta 1)
- IL2RB (interleukin 2 receptor subunit beta)
- MIF (macrophage migration inhibitory factor)
- TNF (tumor necrosis factor)
- HLA-DQA1 (major histocompatibility complex, class II, DQ alpha 1)
- UBE2L3 (ubiquitin conjugating enzyme E2 L3)
- HLA-A (major histocompatibility complex, class I, A)
- STAT4 (signal transducer and activator of transcription 4)
- HLA-DPB1 (major histocompatibility complex, class II, DP beta 1)
- LACC1 (laccase domain multifunctional purine nucleosidase 1)
- TYK2 (tyrosine kinase 2)
- CTLA4 (cytotoxic T-lymphocyte associated protein 4)
- ANKRD55 (ankyrin repeat domain 55)
- RUNX1 (RUNX family transcription factor 1)
- ZFP36L1 (ZFP36 like 1 zinc finger CCCH-type)
- CCN6 (cellular communication network factor 6)
- TRAF1 (TNF receptor associated factor 1)
- IL2RA (interleukin 2 receptor subunit alpha)
- HLA-B (major histocompatibility complex, class I, B)

Term: rheumatoid arthritis
An arthritis that is an autoimmune disease which attacks healthy cells and tissue located in joint.
Identifier: DOID:7148
Synonyms: atrophic arthritis; RA; rheumatic arthritis or polyarthritis
Parent terms: is a rheumatic disease; is a primary immunodeficiency disease; is a arthritis
Child terms with annotated genes: Sjogren's syndrome (1); systemic juvenile rheumatoid arthritis (28)
